GO term: acid-amino acid ligase activity
Species: Canis lupus familiaris
Database: Gene Ontology annotations
Description: Catalysis of the ligation of an acid to an amino acid via a carbon-nitrogen bond, with the concomitant hydrolysis of the diphosphate bond in ATP or a similar triphosphate.
Identifier: GO:0016881
Synonyms: peptide synthase activity
Parent terms: is a ligase activity, forming carbon-nitrogen bonds
Child terms with annotated genes: tetrahydrofolylpolyglutamate synthase activity (1); glutamate-cysteine ligase activity (2); glutathione synthase activity (1); phosphopantothenate--cysteine ligase activity (1); phosphoribosylaminoimidazolesuccinocarboxamide synthase activity (1); tubulin-tyrosine ligase activity (1); carnosine synthase activity (1); protein-glycine ligase activity (3); protein-glutamic acid ligase activity (10); homocarnosine synthase activity (1)
Aspect: molecular function
Evidence codes: IBA biological aspect of ancestor; IEA electronic annotation

Genes annotated directly (2):
- FPGS (folylpolyglutamate synthase): enables, IEA
- GHDC (GH3 domain containing): enables, IBA; IEA

Further genes annotated to more specific terms (20):
TTLL11, TTLL8, TTLL2, PPCS, LOC479047, TTLL1, TTLL3, TTLL9, TTLL5, TTLL10, GCLC, TTLL7, CARNS1, TTL, TTLL4, TPGS1, PAICS, GSS, GCLM, TTLL6
